Disease: developmental and epileptic encephalopathy 70
Species: Homo sapiens
Database: Alliance of Genome Resources disease annotations
Description: A developmental and epileptic encephalopathy characterized by onset in the first months of life of of epileptic spasms or seizures, hypsarrhythmia on EEG, severely delayed psychomotor development with impaired or absent walking and language skills, and moderate to severe intellectual impairment that has material basis in heterozygous mutation in the PHACTR1 gene on chromosome 6p24.1.
Identifier: DOID:0112206
Synonyms: DEE70; early infantile epileptic encephalopathy 70; EIEE70; PHACTR1-related condition
Parent terms: is a early infantile epileptic encephalopathy; is a autosomal dominant disease; is a developmental and epileptic encephalopathy
Evidence codes: IAGP association of genotype and phenotype

Associated genes (1):
- PHACTR1 (phosphatase and actin regulator 1): implicated, IAGP
